# RPH3AL

Organism: Homo sapiens
Source: miEAA, miRTarBase mature

microRNAs (73):
- hsa-miR-34b-3p
- hsa-miR-6779-5p
- hsa-miR-30a-3p
- hsa-miR-485-5p
- hsa-miR-3170
- hsa-miR-7704
- hsa-miR-30b-3p
- hsa-miR-3614-5p
- hsa-miR-3689c
- hsa-miR-7851-3p
- hsa-miR-3192-5p
- hsa-miR-6808-5p
- hsa-miR-4733-3p
- hsa-miR-6884-5p
- hsa-miR-30e-3p
- hsa-miR-3144-5p
- hsa-miR-4798-3p
- hsa-miR-423-3p
- hsa-miR-6500-3p
- hsa-miR-3680-5p
- hsa-miR-3649
- hsa-miR-7160-5p
- hsa-miR-3689b-3p
- hsa-miR-6804-3p
- hsa-miR-4478
- hsa-miR-25-5p
- hsa-miR-219b-3p
- hsa-miR-335-5p
- hsa-miR-6731-5p
- hsa-miR-4329
- hsa-miR-6765-5p
- hsa-miR-3942-3p
- hsa-miR-4695-5p
- hsa-miR-2467-5p
- hsa-miR-544b
- hsa-miR-4722-5p
- hsa-miR-302f
- hsa-miR-4704-3p
- hsa-miR-1911-3p
- hsa-miR-5690
- hsa-miR-3188
- hsa-miR-3975
- hsa-miR-5572
- hsa-miR-6840-3p
- hsa-miR-6819-5p
- hsa-miR-6793-3p
- hsa-miR-6780a-5p
- hsa-miR-658
- hsa-miR-6812-5p
- hsa-miR-16-5p
- hsa-miR-1827
- hsa-miR-8085
- hsa-miR-1304-5p
- hsa-miR-4649-3p
- hsa-miR-1226-3p
- hsa-miR-6737-5p
- hsa-miR-4524a-3p
- hsa-miR-4524b-3p
- hsa-miR-3929
- hsa-miR-492
- hsa-miR-6893-5p
- hsa-miR-500a-3p
- hsa-miR-4768-3p
- hsa-miR-6746-5p
- hsa-miR-1288-5p
- hsa-miR-6771-5p
- hsa-miR-615-5p
- hsa-miR-3689a-3p
- hsa-miR-30d-3p
- hsa-miR-5100
- hsa-miR-6855-5p
- hsa-miR-1273h-5p
- hsa-miR-940
